# Fibrosis

Organism: Homo sapiens
Source: Harmonizome dataset CTD Gene-Disease Associations
Set type: disease
Association: gene-disease associations by manual literature curation
Measurement: association by literature curation

Genes (1647):
ADRA2A, ADRA2C, FECH, DCN, CHRNA1, COL1A2, SOD2, TNF, CYP19A1, HMOX1, PDGFB, PDGFD, MAP2K7, SPHK1, PTGS2, REN, TGFB1, SIRT1, LEPR, NPR1, ALB, AGTR1, ANGPT1, ATM, KLK1,
ATP6AP2, AGT, PIK3CG, COL1A1, IL4, IL1RN, CSF3, CCND2, THBS1, COL3A1, MIR21, BAX, CASP3, IL6, MAPK1, NOS2, RELA, BCL2, MAPK3, SERPINE1, CCL2, CAT, EDN1, SOD1, VEGFA,
TIMP1, IL1B, AKT1, CASP9, NOS3, PPARG, NFKBIA, VCAM1, FOS, IFNG, CYP1A1, HSPA5, NFKB1, JUN, FAS, DDIT3, ACTA2, TP53, EGR1, MMP2, ICAM1, MYC, SPP1, MAPK8, MPO,
TIMP2, PPARA, FN1, MAPK14, GSK3B, MMP9, CASP8, NFE2L2, GSTP1, PCNA, CCND1, IGF1, BCL2L1, CXCL8, CDKN1A, NR3C1, IL10, CCN2, ABCC2, MAPK9, CYBA, IL1A, CYCS, GSR, ABCB1,
HSPB1, GPX1, NQO1, EGFR, PCK1, STAT3, APOE, VIM, CYP1A2, CYBB, CASP7, LEP, FASLG, PARP1, GCLC, CEBPB, ALDH1A1, GADD45A, GSTM1, TLR4, SMAD2, CLU, GPX3, NOX4, HSPD1,
IL2, CXCL1, G6PD, XDH, CYP1B1, CYP2E1, CCL5, TFRC, CXCL10, ATF3, MKI67, TGFB2, NCF1, CXCL2, NPPB, TGFBR2, CTSB, ATF4, CD14, CYP3A4, MT1A, BAK1, ODC1, UCP2, APP,
BAD, GSTA2, APOB, F3, HSPA1A, XBP1, NPPA, CDKN1B, CAV1, CTNNB1, PPARGC1A, ABCC3, CCNB1, HIF1A, HMGCR, POR, ABCB11, LCN2, ID2, CPT1A, EDNRB, CCL3, JUNB, CD44, MMP3,
NDRG1, PDK4, GCLM, RAC1, CDK4, BIRC5, TXNRD1, CDK1, FASN, SREBF1, ANGPTL4, IGFBP1, INHBA, BNIP3, CCNA2, MDM2, CREB1, IL18, SULT1A1, ME1, ABCC1, EIF4EBP1, ABCA1, SLC2A2, RB1,
GJA1, CCNG1, ENO1, PRDX1, CFLAR, MAP2K1, ABCC4, HSPA8, CCNB2, MGST1, CEBPA, MMP14, CD36, H2AX, GDF15, IGFBP3, S100A8, CASP12, SMAD3, HSP90B1, TNFSF10, IRS2, CDK2, FOXO1, TNFRSF1A,
CD74, MMP13, LOX, CTSS, CP, CX3CL1, BID, NR1I2, IRS1, GSTM3, ADIPOQ, HSPA9, ACTB, INS, ARG1, GAPDH, MT2A, HSF1, DDIT4, LPL, GSTA1, STAT1, LDHB, PRKCA, TNFRSF10B,
GSTT1, PRDX2, MCL1, PKLR, SPARC, NCF2, NGF, PLAU, CITED2, TRIB3, ACSL1, PRDX6, HGF, BTG2, DNMT1, ANXA1, HSPE1, ABCG2, ADRB2, CYP3A5, CDH1, SLC2A3, FABP4, HSPA1B, AHR,
CSF2, TNFRSF11B, PDIA3, CDC20, SOCS3, EPHX2, GPNMB, ABCB4, HSP90AA1, CCNE1, SGK1, UGT1A1, ANXA5, TGM2, GFAP, SLC2A1, G6PC1, MAP2K2, EDNRA, CREBBP, IFRD1, DUSP1, GSTA4, NR1I3, MAP2K6,
HMOX2, NOS1, KRT8, SRXN1, GPT, ACADM, APOA1, TOP2A, TF, KDR, PPP1R15A, IL12B, SLC2A4, TNFRSF12A, MBP, ACE, TIMP3, CTSD, SQSTM1, ATP1A1, SCD, GSTM2, GPX2, ACTG2, HRAS,
IGFBP2, NDRG2, BDNF, PTGS1, NUPR1, CRYAB, HSPA2, EGF, CXCR4, CREM, SLC3A2, IL1R2, G0S2, KLF6, LBP, ALDOA, MIF, ASNS, ID1, MGP, PPARD, PLAT, TH, HBEGF, JAK1,
SCARB1, RXRA, EIF2S1, CALR, GPAM, MTOR, ATP2A2, LHB, ACO2, FABP5, PHLDA1, CDKN1C, TNFSF11, LDHA, LDLR, DNAJB1, ASS1, VLDLR, TAGLN, ALAS1, FLT1, GSTA3, APAF1, FKBP5, KLF9,
GHR, TGFB3, ANXA2, ALDH2, CYP2C9, MME, APEX1, FSHB, CRP, VCAN, ALAD, BMP4, CASP1, IKBKB, FOXO3, STAR, MMP1, APOA4, ZWINT, TXN, S100A9, HMGCS1, SP1, MGMT, NR4A1,
TGFBR1, CLDN1, RRM2, SELP, SERPINH1, TXNIP, PRKAA1, PDLIM7, AURKA, FGF2, SERPINE2, FABP3, RGS2, INSR, EFNA1, DNAJA1, FOSL1, GLUL, WEE1, PKM, RAD51, PRKCB, STMN1, S100A11, F2R,
CXCL12, NME1, AQP1, ANXA3, PRKCD, RHOA, DGAT1, NFKBIB, UCP1, SOD3, IL13, FGF21, ECI1, PDIA6, JAK2, CHUK, FDFT1, VNN1, ATF6, CKB, TLR2, HMGB2, GSN, SLC1A2, IGFBP5,
CCL7, PDGFA, COL4A1, SLC27A2, ITGAM, PLTP, RPS6, ARG2, DNAJB9, NR1H3, GSTO1, BIRC3, MSMO1, PIR, IGF1R, RAMP2, MCM4, HSD11B1, BMAL1, SLC40A1, EIF2AK3, MAFF, MAP3K5, RPS6KB1, GPX4,
NOL3, UCP3, NFKB2, LITAF, MAOA, CYP7A1, MAP2K3, RHOB, FMO1, MYH7, DGAT2, CSRP3, NRG1, ACHE, ACACB, HMGCS2, BCL6, S100A10, SMAD7, CCPG1, ADM, ID3, EPHX1, CTSL, KNG1,
TUBA4A, CDC25B, BMP2, TPM1, TGFA, E2F1, RHOU, ADAMTS1, ENC1, ACACA, S100A4, FABP1, PTEN, PYGL, MAPT, BCL2L11, KEAP1, HAL, CBS, GH1, GADD45G, OLR1, CDO1, SDC2, HES1,
KLF4, ELOVL6, IER3, FOSL2, RARB, UGT1A6, ORM1, C1QB, DNAJC3, ESR1, C3, PMAIP1, JUND, NR1D1, ACO1, LGALS3, NES, CALM1, MYLK, PC, CCL20, AFP, CEBPD, UBE2C, SLC30A1,
SERPINA3, ECH1, RBPMS, AGER, KLF2, HSPH1, XIAP, GEM, CDKN2C, OGG1, ACAT2, FKBP4, ZFP36, CYP2B6, GPAT3, MVP, CBR1, SESN1, ATP5F1B, AURKB, TSC22D1, CHAC1, PKP2, PRLR, SNCA,
BCL3, CASP4, BBC3, KRT18, DES, ERP29, OAT, PLK1, TNC, IL12A, TYMS, SORD, LIFR, ARHGAP5, THRSP, PRMT1, NR1H4, GADD45B, PLK2, S100A6, ADIPOR2, CCR1, TJP1, ECT2, ACAA2,
LIF, ST13, CCR2, PRNP, COMT, SELENOP, TSC22D3, SLC20A1, GAS6, WNT5A, LPIN1, CES2, TGFBI, PIK3R1, SRM, CPS1, THBD, GATA3, PDGFRB, RGS16, CKM, HTRA2, ITPR1, POMC, INSIG1,
NFIL3, SFRP2, NRP1, TAP1, ETS1, RPSA, RUNX2, SLC22A1, PTCH1, PVR, CIDEA, SMOX, CASP6, PRKCE, DHRS3, PDK1, MAP1LC3B, HSP90AB1, A2M, HSD17B4, COL18A1, ALDH1B1, ACADL, POSTN, GRB14,
SRGN, HSD11B2, MET, HMGB1, TAC1, IL5, FADD, NAP1L1, PLAUR, FOXQ1, SERPINB2, KIF20A, CTH, ALAS2, S1PR1, PDIA4, ABCC6, FGL1, ALDH3A2, MYBL2, GCK, BIRC2, EMP1, RASD1, SLC4A4,
ACOX2, CCL4, CYP24A1, EHHADH, KLF5, MMP7, PGAM1, CCN1, ZBTB16, ENPP2, CD9, CAPN2, DBP, CCND3, GLO1, ABCC5, ACOX1, PLIN2, EGLN3, HSPA4, MAP1B, CAPG, PLK4, P4HA1, ETS2,
ALDH1A2, MYH6, BHMT, IL33R, PDGFRA, GDNF, OCLN, NPY, LSS, AQP4, CKS2, AIFM1, SESN2, AKAP12, SLC2A5, E2F3, PTH1R, SLC22A2, FDPS, TNFAIP3, PHGDH, SP4, PER2, GJB1, NUSAP1,
CD86, SDF2L1, PRKAR2B, CH25H, GPT2, MMP12, S100B, PMP22, CSF1, GOT1, NREP, PER1, CYP4A11, LCAT, BAG3, NPM1, NUCB2, ITGB1, FOXM1, PRC1, RBP4, F2, AOX1, ACOT1, EPO,
DPP4, PON1, RSAD2, GNAI2, DBI, ACP5, GBP2, ITGB2, CXCL9, MCM5, SERINC3, CAV2, KAT2B, TK1, SFTPB, FCGR2B, TIFA, GNAS, S100A1, MGLL, UBC, CYP7B1, DHCR24, SLC11A2, DDC,
TUBB, PSEN1, MFGE8, PTMA, TRIP13, VDAC2, CDKN3, SLC22A5, UNG, SLC7A11, RELB, FBP1, ACLY, NR2F2, SQLE, LOXL1, SORL1, BGN, CFB, DIABLO, AK4, AMPD3, ARRDC3, OSGIN1, PRL,
FADS1, CENPF, PECAM1, FADS2, GFRA1, ECHS1, SREBF2, HNF4A, HK2, PNRC1, BHLHE40, PHLDA2, TUBA1A, UGDH, AKT2, ADRB3, IL2RA, GRINA, CYC1, IGFBP4, CD68, TPM3, DNMT3B, ANGPT2, AGTR2,
SPC25, TNFRSF1B, DUSP5, DECR1, IGFBP7, KLF15, CDKN2A, CIRBP, ALPL, LGALS1, NAMPT, PLAAT3, NEK2, SLC1A5, UGT2B17, HPGD, CDC25C, THRA, GGT1, RORA, CANX, P4HB, IL6ST, KLF10, FSCN1,
NOTCH1, PROCR, CKAP2, EEF1G, CDC42, GUSB, ACE2, VDAC1, APOC3, MTHFD2, NT5E, STEAP4, PSAT1, MYD88, MSH2, IGF2R, ALOX5AP, NUF2, SNAI2, ASPM, RBL2, CYB5A, SLC7A5, ADRB1, GCH1,
HEXA, KITLG, LY96, ACADS, DBF4, RAF1, FOXA2, CCNE2, SLC16A1, MAD2L1, KRT19, PIM1, ELN, FMO5, OTC, IL6R, FETUB, LAPTM5, PBK, GLRX, ERRFI1, TNFSF9, VWF, TKT, NEFM,
ABCG5, ACTG1, CFL1, IFIT1, SLC1A3, SORBS1, EDEM1, COL5A1, TFPI2, SLC25A4, CXCL5, PTGDS, CPT2, SDC4, IL1R1, KCNH2, LAMB1, FSTL1, MAP3K6, HIPK2, FBXO32, SLC25A20, LIPC, PPP2CA, IGF2,
CTNNA1, SHMT1, MRC1, PRKCZ, MXD1, RFC3, TFPI, IFNGR1, BNIP3L, HERPUD1, SLC41A2, THY1, HNRNPA2B1, SLCO2A1, PLA2G2A, FYN, PLOD2, RNASE4, EPOR, BAMBI, HSD17B2, TIMM10B, C1S, CD151, CDC6,
ABAT, PFKP, MMP10, KLHL24, ATF5, MCM10, HAMP, ALDOC, TXNL1, NPHS1, SAA3P, CAMK4, CFTR, SAA2, ETFDH, SLCO2B1, UBD, BIK, IL11, ABL1, CDC25A, B2M, CYP11A1, LYZ, CDH11,
RPS6KA1, BCL2A1, HAVCR1, GRIN1, CDCA3, PPP1R3C, ANPEP, NID2, SNX10, AR, PPL, ANKRD1, PA2G4, HSPA4L, MAOB, CA2, GSS, CES1, TTR, SCPEP1, RASSF1, BTG3, TRAF2, NQO2, USP2,
AKR1B1, CDH2, EEF1A1, RBP1, MCM3, ALOX5, CAMK2A, ERN1, TBXAS1, COTL1, PRKCH, HSDL2, MCM7, UCHL1, LMCD1, FBLN1, TFF3, GNAT1, LY6D, RPS27, ASL, TMT1A, FCGR2A, SYK, GZMA,
ATP5F1A, GLS, GATA6, FST, ROCK1, SMAD1, CLIC4, COL5A2, TCP1, SRSF1, ANLN, AQP3, SLC22A8, ATRX, DMD, KIF23, ITGA3, DSC2, ABHD4, HSPB6, ST3GAL5, CHRNE, EIF5, SELL, DHRS4,
HNF1A, DRD2, HPRT1, CALCA, CCNF, KIF11, PSMB4, TSC2, EFNB2, SAA1, GAS2, TCF4, CCNG2, DCT, BASP1, CDCA7, NAB2, ACADVL, TMSB10, TGM1, SLC39A8, TALDO1, IRF1, C1QA, NR0B2,
MRPL15, NMT2, C1QC, CFH, GAMT, PAPSS2, SLC6A6, GPC1, MMP8, STIP1, CTSC, KIF2C, GSTA5, RND1, TPX2, ID4, STRBP, TMEM98, HNF1B, PFKFB3, C4B, CHI3L1, FZD2, INCENP, KCNJ8,
TAGLN2, PDE4B, S1PR3, HEBP2, C6, RAD50, BRCA1, PCK2, HOMER1, AKR7A3, NCOA1, ADORA2A, CASP2, ASPA, MSN, NTF3, SELENBP1, RXRG, ERCC1, COL6A1, TPM4, PNPLA2, CYP39A1, CMTM6, SEMA4D,
ATF2, SIRPA, PFKL, BDH1, WSB1, HPSE, GPD2, CENPE, BCAT1, EIF5A, ACOT2, COL6A3, SELE, FGF1, PTHLH, TMPO, SLC22A7, GSTM5, CPT1B, CNR1, N4BP2L1, PPRC1, PLXNA2, ADAMTS5, MBD1,
RRBP1, ARHGAP18, ENO3, CSF1R, PF4, IKBKG, RRAD, SPDL1, SPON2, SNTG2, CCT2, ATP6V1A, GOT2, ABCG1, EP300, CYP17A1, FGA, MCM2, DHCR7, SLC10A1, MDH1, EZR, FUBP1, RASL11B, SON,
PSMB2, MB, BCL2L2, PEX11A, SLC27A1, CROT, SIK1, IVNS1ABP, LAMA3, SOCS2, FHL1, CFI, DYNLL1, CHKA, CIDEC, RYR2, KIF20B, ASPH, SORT1, EEF1A2, LTBR, CX3CR1, RABGAP1L, EEF2, RARA,
BLVRB, PGK1, HP, CTSH, TNFAIP2, RPS19, VCL, GSTM4, PTTG1, P2RX4, CSF2RB, SULF1, SLC19A2, MANF, DAXX, AZGP1, BLNK, MARCKS, FGFR1, PTX3, TGIF1, MTUS1, TNFRSF21, GRB10, LGALS3BP,
ACKR3, CXCL11, PDCD4, CD38, BBOX1, SLC13A2, MMD, LRRFIP1, MMUT, NABP1, PIK3AP1, RND3, CLDN4, ALDH3A1, DNAJB4, GAP43, ORM2, GTSE1, PSMA1, NR2F1, TOB1, SLC16A6, COQ8A, RBBP4, GRB2,
FOSB, PGD, SRC, PLD1, ITGA7, CDC34, FBP2, HSD17B11, PERP, FBLN2, CDKN2D, GUCY1B1, AHCY, GNB1, DEPP1, PRKAA2, IER2, TMEM97, CRH, ITGA6, ALDH6A1, PRDX3, ETHE1, KIF3A, LRPAP1,
TENT5C, HAO1, TPI1, ADRA1B, PAWR, CLK1, KYNU, PGF, AK3, SFXN1, TGFBR3, CD4, DDX17, RPS2, RETN, CHAT, FGF7, MVD, GATA4, AKR1C3, DHFR, FGG, EGR2, ADORA1, BAG1,
FABP2, PTPRF, RGS4, COL14A1, PCM1, GPI, DAD1, ACSS2, PPIB, COL6A2, NET1, DUSP8, CBR3, ADH4, PPARGC1B, PDHB, ACAA1, CRIP2, PER3, CMBL, ERBB4, SPSB1, POU2F1, SLC25A5, ELK1,
EIF2A, CCR5, CHEK2, MAPKAPK2, OGDH, SERPINF1, INSIG2, AVPR1A, EPAS1, ANXA4, CALM2, IFI30, NFKBIE, PLA1A, GRK5, IFITM3, CDK6, GM2A, MAP2K4, CA3, DUSP10, MECP2, HTRA1, NFIA, NTRK2,
NTN4, CTSE, PXMP2, STBD1, OMD, COL2A1, GAD1, ITGA2, PAH, NHERF1, LIPE, FMO3, ERO1A, NID1, AGR2, HIGD1A, SLC39A10, DBN1, BCL10, RAN, CD83, HBB, AREG, SERPINB1, SLC25A30,
MCF2L, PKNOX2, MGST2, NEDD4L, BMP6, ARHGAP24, TM6SF1, PHLDB2, LSP1, TAT, VEGFC, NR5A2, TXN2, F2RL1, MAPK10, SMAD4, GLUD1, SLPI, LTB, PTGR1, ABHD5, KRT23, SMOC2, MBNL1, CRYM,
PAK3, ESD, EIF4G1, RETSAT, GDA, PGRMC1, PLCG1, RPL6, CEBPG, RTN4, EZH1, PLIN4, PI4K2B, PLPP3, PLG, CDH13, H3-4, CEP55, NIFK, PHLDA3, LIG1, TUBB6, RCAN1, CADPS2, TAF1D,
GCKR, TEF, ARHGEF3, RAB3D, AKR1A1, PTK2, NR1D2, SHC1, CENPA, CHEK1, NOCT, ANG, ARNT, FLRT3, RPRM, SLC43A1, HECA, ABLIM1, KCTD12, HOPX, RARRES2, SARDH, SLC12A3, IL15, REL,
TTK, TMSB4X, AS3MT, PTPN6, MX2, RAB31, IDI1, CREB3, GRN, FGFR3, DNMT3A, HADH, PDE5A, ACAT1, ALCAM, LAMC2, TERT, DUSP6, PLA2G12A, SSR3, UBE2D2, SLC38A4, ARRDC2, MARCKSL1, OAF,
BGLAP, LGALS4, ST3GAL4, SUOX, PPIF, BUB1, CALD1, TNFAIP8, E2F2, SMC2, FEN1, SCNN1A, SLC22A3, RGS5, PTGIS, PLSCR1, AK2, MELK, PDE4DIP, BACH1, H1-0, MDK, BSCL2, CAVIN2, NUDT7,
RRAS, PTPRG, CLIP1, ELOVL3, SYP, ZEB1, POU5F1, CYP4B1, NR3C2, TP53BP2, CLK4, PHYHD1, RHBDF2, DSG2, TEX261, PPP3CA, CCNA1, MGST3, RACGAP1, ACTA1, ACSL3, CYP2C8, CAPN1, YWHAG, RNASEH2A,
C8B, PRKD3, KCNK1, TRIB2, SLC22A9, DPYSL3, UBE2B, H4C16, SDCBP, UGP2, CGREF1, RCAN2, SULT2A1, PIK3CA, NFKBIZ, STAT5A, RAD51AP1, WT1, MT1G, NPR3, SHCBP1, DLD, PSMC4, ACSL5, CLYBL,
CNN2, USP3, CDKN2B, INMT, HCK, ABHD2, SET, IMPDH2, NFE2L1, KPNA2, ISG15, ANKRD28, SPAG5, NINJ1, SLC16A3, IRAK1, PAICS, PHB1, CFD, GNMT, FBN1, MYCN, GATM, BMP7, PON2,
LTA, CYP26A1, SERPINA1, PRIM2, EMP2, CBX5, MAPK11, CACYBP, CBLB, PPBP, PDK3, TCF7, SEMA3B, EPHA2, POLB, SHH, CD63, FBXO5, GRIA2, MYH10, GATA2, MCAM, SULF2, DFFA, RPS6KA3,
NEDD9, HDC, GSDME, LGMN, ALDH18A1, EIF3A, ENG, SP3, PSMC6, FDX1, FIGNL1, SOAT1, KLF1, ARHGAP45, VDR, ADCY9, TRIM28, COL15A1, TMEM140, ELK3, DRAM1, EREG, PYCARD, HSPB8, UBE2T,
MTTP, BDKRB1, LRAT, NASP, HNRNPK, GNA13, RPS3A, EPS8, DDIT4L, FGB, HDAC1, NEFH, UGCG, CKS1B, ADAM17, ASAH1, CD69, BACE1, ALOX15, GNAI1, ADD3, BTG1

Link: http://ctdbase.org/detail.go?type=disease&acc=MESH:D005355
